Organism: Rattus norvegicus
Source: Enrichr library MoTrPAC 2023
Set type: genes responding to endurance training in rat tissues
Resource: https://motrpac-data.org/

Genes (717):
Mylip, Bag3, Plin4, Ccn1, Slc28a2, Glul, Eif5, Pbld1, Casp6, Rps17, Bcam, Rubcn, Myl4, Ldha, Ube2d3, Hspa5, Ppfia1, Snx33, Pnpla8, Pdzd2, Ckmt2, Cdh23, Rpl31-ps12, Ccdc141, Fam120a,
Atp1a3, Mfn1, Afg3l2, Fmo1, Sucla2, Acadl, Synj2, Kiaa0930, Eif3a, Rims1, Alox15, Prrc1, Gpc1, Rack1, Atf4, C6, Hspa4l, Eng, Ces1c, Sema3c, Ccpg1, Jak1, Fgf13, Ehd4, Limd1,
Slc25a5, Cdv3, Rpl29, Synj2bp, Casp7, Cdh17, Acadvl, Mycbpap, Ddn, Srl, Sult1a1, Irf7, Fxr2, Epha4, Cxcl11, Clcn3, Notch4, Jph2, Nicn1, Wls, Aplnr, Slc6a8, Usp4, Rpl15, Acta1,
Acacb, Ccn5, Fam162a, Opa1, Rtn4rl2, Hs6st1, Art3, Arid5a, Slc41a3, Cacnb2, Acadm, Pla2g7, Alas1, Bst2, Hif3a, Acsl6, Myh7, Bud31, mt-Cytb, Bcl9l, Dab2ip, Sgcb, Cx3cl1, Adrb1, Arhgap5,
Rasl11b, Slc4a1, Papln, Slc25a20, Shroom2, Rpl18, Atp6ap1l, Myoz2, Uqcrb, Hccs, Mgll, Gbp5, Eif1, Hrc, Bcan, Klhdc8b, Rpl8, Tubb4b, Serf2, RT1-S3, Nol3, Agl, Tmem140, Corin, Fmn1,
Sbk3, Vbp1, Klhl13, Wdr6, Kcnk3, Oxr1, Ddr1, Eepd1, Sdcbp, Nexn, Jund, Atp5mc3, Ivns1abp, Fhl1, mt-Nd1, Aldh2, AABR07014550.1, Arl8b, Ube2m, Rpl36, Tmod1, Sparcl1, Dnaja1, LOC100360087, Rpl35,
Adgrl1, Klhl31, Stk35, Mylk, Agfg2, Ndufa11, Dcdc1-ps1, Arhgef37, Ube2d1, Irf1, Ndufa12, Ogdh, Agap3, Cops2, Ftl1, Amd1, Adamts7, Abhd2, Tubb5, Cxcl10, Tent5c, Slc9d1, B3galt2, Fbxo31, C2cd4b,
Fabp3, Rps10l1, Fam117b, Ddah1, Furin, Ankrd50, Igf2r, Bcl2l1, Tp53i3, Ahnak, AABR07044711.1, Spacdr, Csdc2, Gabarapl1, Ca14, Rnf213, Mmp11, Pelo, Pdk2, Eno3, Sox7, Rbl2, Ech1, Ide, Ryr3,
Ptcd3, Ptprh, Pnpla7, Cep164, H3f3b, Id1, Nav2, Txlnb, Lrrc2, Wfdc1, Eif3j, Atp5f1a, S100a6, Zfp91, Fabp4, Asb2, Cacna1a, Crlf1, Anxa3, Sorbs3, Fkbp9, Scp2, Arhgap21, Col4a1, Abcc9,
Kdm3a, Trim50, Dpm1, Ryr2, Pdlim3, Pck1, Fmo2, Cxcl9, Hspg2, Lims2, Yme1l1, Ewsr1, Csde1, Hr, Slc16a1, Tcn2, Arhgap1, Loxl4, Zfp423, Myl12a, Aqp7, Lamb2, Zfp106, Rps15, Adprhl1,
mt-Nd4, Hgs, Ptprb, Gpcpd1, Mapkapk2, Tep1, Cdv3l1, Ccdc78, Ndrg2, Kcnip2, Ap3b1, Spsb1, Hsc70-ps1, Hamp, Iqub, Mt1a, Hadha, LOC103689943, Rps25, Hmgn2-ps4, Amigo1, Tango2, Tmem50b, Ccng1, Lbh,
Col4a3, Cacna1h, Dnajb4, Smyd1, Flna, Inka2, Optn, Palld, Dysf, Vopp1, Hbb-b1, Txnrd1, Parm1, Pfkfb3, Pdha1, Vegfa, Rpl17, Cavin4, Masp1, Myl3, Brd4, Ppp1cb, Atxn2l, Gadd45a, Atp5mc1,
Nmd3, Tecrl, Bcap29, Gnao1, Slc2a4, Ckb, Dgke, Dgat2, Smpx, Rasgrp3, Hspa1b, Setd3, Acyp2, Best1, Rasal2, Mast2, Mybpc1, Mrps21, Cycs-ps9, Hmox1, AC134224.3, Tns2, Hadh, Rpusd2, Hyal2,
Got2, Rilpl1, Spryd7, Clec14a, Nid1, Epas1, Pnpla2, Pcnt, Actb, Rplp2l2, G3bp2, Btbd1, Lpl, Cox7a1, Nrdc, Trim55, Ndufs1, Klhl33, Ptgr1, Ptms, Cdhr5, AABR07035955.1, Ppfibp1, Macrod1, Prob1,
Ehd2, Gpihbp1, Alas2, Dynll1, Tcp11l2, Dlg1, Map1a, Retsat, Pip5k1c, Baalc, Ugp2, Foxp3, Grn, Scn1a, Mybpc3, Ndufb4, Higd1a, Cdh13, Dap, Misp3, Tpra1, Eci1, Pcyt1a, Rpl13a, Kdm6b,
Dnajb2, Sub1, Hnrnpc, Hspa9, Slit3, Rpl13, Pkm, Ogn, Fgf1, C3h11orf96, Apol9a, Cast, Ulk1, Cebpb, Lrrc20, Hsc70-ps2, LOC108351370, Tnnt2, Mybphl, Tppp3, Lrrc39, Serpina3l, Gng5-ps3, Hnrnpa0, Igsf1,
Sparc, Lrrc49, Ndufb10, Pam, Usp2, Mia2, Serpinh1, Cdc37l1, Chd3, Vwa5a, Rbfox1, Dsp, Lmod2, Rps29-ps15, Synpo, Abcd3, Lrtm2, Zfp36l2, Ltbp4, Txn2, Ncapg2, Me1, C16h10orf71, Adgrf5, Coq9,
Hba-a2, Vash1, Smarcc1, Rpl4, Hk2, Shox2, Gatd3a, Por, Ldb3, Ubald2, Ptgds, Lyrm7, Vdac1, Actc1, Comp, Dstn, Gna12, Crybb1, Spta1, Cdc42ep1, Bnip3, Eef2, LOC134481589, Hspb1, Gdf11,
Foxo3, Slc12a7, Trim72, Rpl37-ps5, Kcna2, Tapbp, Cd63, Rnf13, Atp5f1d, Gas6, Cdh5, Bdh1, Col15a1, Ap1s2, Cat, Itga5, Bsg, Psme4, Clip1, Got1, Prkg2, Arhgap20, Atp6v1g2, Fhl2, Adra1b,
Parp9, Dhdds, Gsn, Svep1, Lgr6, Nfe2l1, 2310002L09Rikl, Man1a1, Cmya5, Tfrc, Ipo7, Nptn, Klhl21, Eif4g2, Gata3, Nbeal2, mt-Nd5, Uba52, C20h6orf89, Fxyd1, Tppp, Lyz2, Itgb1bp2, AC130232.1, Sqstm1,
Arrdc2, Bfar, Cep131, Kansl3, Rasd2, AABR07025284.1, Usp24, Fitm2, Tap2, Fndc3b, Casq1, Otud1, mt-Co2, Rpl8-ps7, Phyh, Fdft1, Rps10, Fry, Larp1b, Pld3, Gaa, Fcer2, Pcmtd1, Pik3r3, Kif19,
Aspn, Pln, Arfgef1, Rpl34, Ndufb7, Neu3, Rpl32, Lgmn, Clic5, Jade1, mt-Co3, Kiaa0232, Slc7a15, Ppp1r3a, Tbkbp1, Myom2, Gata6, Abhd18, Tsc22d1, Eif4a2, Cul3, Nin, Pabpc4, Sorbs2, Slc25a25,
Otulin, Atp5mg, Rtl3, mt-Atp6, Atp5pb, Junb, Hyou1, Fkbp3, Acaa2, Myadm, Hspb6, Wnt9b, Fbxw8, Ndrg4, Adcy6, Tmem209, mt-Co1, Idh3a, Fgf16, Mapt, Coq10a, Ern1, Prrt1, Vegfd, Phyhd1,
Slc6a17, Chad, Rpl24, Hcn2, Ptgfrn, Agpat3, Notch3, Mreg, Klhl40, Ecpas, Adcy5, Cd93, Zfp266, Ppp2r1a, Rhob, Ucp2, Trabd2b, Acot9, AC134224.1, Sh3glb1, Sacs, Faap100, C1qtnf9, Foxo4, Gpt,
Rpl3l, Retreg1, Cpt1b, Mcf2l, Ptprr, Slc22a17, P2rx5, Mapk9, Golga4, Rpl6, Sec14l5, Smtn, Sumo1, Adamtsl4, Pygm, Steap2, Nampt, Acap1, Rpsa, Mphosph8, Rpl5, Trnt1, Rnf115, Fbxo40, Dhrs3,
Akr1a1, C13h1orf115, Hsdl2, Herpud1, Hic1, Rp1, Decr1, Tns3, Tril, Rtn2, Apol7al1, Cyb5b, Ilrun, Ncor2, AABR07054368.1, Septin7, Bmp10, Msrb3, Smarca2, Mypn, Ubap2l, Usp13, Abcg1, Csrp1, Ciapin1,
Dglucy, Kdr, Akap1, Gramd2b, Trim63, Hipk2, Adra1d, Calhm5, Midn, Cst3, Nrap, Abhd1, mt-Nd2, Pdlim1, Sh3bp5, Rab11b, Dbt, Fhod1, Fam163a, Bcl6, Prkag1, Plin5, Atp1a1, Mat2a, Dld,
Sln, Tuba1b, Socs6, Gpx3, Dnajc21, Acta2, Ktn1, Bmp1, Ldhb, Mccc1, Bckdhb, Sall3, Apoo, Ptgr2, Ncam1, Acat1, Itga7, Cilp2, Ptx3, Tuba1a, Clic2, Fbxl22, Mmachc, Gstz1, HIST1H1C,
Pdlim5, Xirp2, Crip2, Kif5a, Cep83, Ptprs, Esm1, Mthfr, Tagln, Per2, Tuba4a, Ctsl, Dlst, Zmiz2, Chka, Igfbp5, Mknk2

Gene set: T58-Heart Consensus
